# decreased phosphatidylinositol-4,5-bisphosphate binding

Organism: Schizosaccharomyces pombe
Source: PomBase single-locus phenotype annotations

A molecular function phenotype in which occurrence of phosphatidylinositol-4,5-bisphosphate by a gene product (usually a protein) in a mutant is decreased. The affected gene product may be encoded by the mutated gene, or by a different gene.

Genes whose perturbation gives this phenotype (1):
- mid1 (anillin-related medial ring protein Mid1): mid1-3A (amino_acid_mutation, Not assayed or wild type, microscopy) PMID:25959226

Identifier: FYPO:0008076
Synonyms: decreased PI(4,5)P2 binding; decreased PIP2 binding; decreases PtdInsP binding
Parent terms: is a decreased phospholipid binding
